Organism: Macaca mulatta
Source: Gene Ontology annotations
Aspect: biological process
Evidence codes: IEA electronic annotation

Genes annotated directly (1):
- GLIS1 (GLIS family zinc finger 1): involved in, IEA

Further genes annotated to more specific terms (7):
STAT5A, CD69, LOXL3, MESP1, TBX21, FZD7, DKK1

GO term: negative regulation of cell fate commitment
Any process that stops, prevents or reduces the frequency or rate of cell fate commitment. Cell fate commitment is the commitment of cells to specific cell fates and their capacity to differentiate into particular kinds of cells. Positional information is established through protein signals that emanate from a localized source within a cell (the initial one-cell zygote) or within a developmental field.
Identifier: GO:0010454
Parent terms: is a regulation of cell fate commitment; is a negative regulation of cell differentiation
Regulates: negatively regulates cell fate commitment
Child terms with annotated genes: negative regulation of cell fate specification (3); negative regulation of T-helper 17 cell lineage commitment (4)
